alkylglycerol kinase activity
Danio rerio, Gene Ontology annotations

Catalysis of the reaction: 1-alkyl-sn-glycerol + ATP = 1-alkyl-sn-glycerol 3-phosphate + ADP + 2 H+.

Identifier: GO:0047649
Parent terms: is a kinase activity; is a phosphotransferase activity, alcohol group as acceptor
Aspect: molecular function
Evidence codes: IEA electronic annotation

Genes annotated directly (3):
- dgkaa (diacylglycerol kinase, alpha a): enables, IEA
- dgkza (diacylglycerol kinase, zeta a): enables, IEA
- dgkzb (diacylglycerol kinase, zeta b): enables, IEA
